Regulator: TNFAIP3 (TNF alpha induced protein 3)
Species: Homo sapiens
Database: RegNetwork

Targets (27):
SATB1, IKBKG, RIPK1, YWHAG, YWHAH, TNFAIP3, ZFAND5, YWHAZ, NFKB1, CCDC50, YWHAB, TRAF2, RIPK2, JUN, IRF7, RNF11, TRAF6, TICAM1, TNIP2, CHUK, RELA, TAX1BP1, TRAF1, YWHAE, LAPTM5,
TNIP1, IKBKB
